reductive iron assimilation
Schizosaccharomyces pombe, Gene Ontology annotations

A process in which iron is solubilized by reduction from Fe3+ to Fe2+ via a cell surface reductase and subsequent transport of the iron across the membrane by iron uptake proteins.

Identifier: GO:0033215
Synonyms: iron assimilation by reduction and transport
Parent terms: is a iron ion import across plasma membrane
Aspect: biological process
Evidence codes: IBA biological aspect of ancestor; IMP mutant phenotype

Genes annotated directly (2):
- fio1 (Fe transporter/Cu oxidase Fio1): involved in, IMP PMID:8995275; IBA
- fip1 (Fe permease Fip1): involved in, IMP PMID:8995275
